Gene set: Melioidosis
Species: Homo sapiens
Database: Harmonizome dataset DisGeNET Gene-Disease Associations
Description: A primary bacterial infectious disease that results_in infection, has_material_basis_in Burkholderia pseudomallei, which is transmitted_by contact with the contaminated water or soil. The infection has_symptom fever, has_symptom respiratory distress, has_symptom chest pain, and has_symptom stomach pain. (Human Disease Ontology, DOID_5052)
Link: https://www.disgenet.org/browser/0/1/0/C0025229
Set type: disease
Association: gene-disease associations curated from genetic association studies
Measurement: genetic association by data aggregation from genome-wide association and other genetic association studies

Genes (62):
- LTA (lymphotoxin alpha)
- EMP1 (epithelial membrane protein 1)
- CALR (calreticulin)
- TLR2 (toll like receptor 2)
- RNF34 (ring finger protein 34)
- PRMT1 (protein arginine methyltransferase 1)
- ABCA4 (ATP binding cassette subfamily A member 4)
- CRP (C-reactive protein)
- IL1B (interleukin 1 beta)
- IL4 (interleukin 4)
- TREM1 (triggering receptor expressed on myeloid cells 1)
- CX3CR1 (C-X3-C motif chemokine receptor 1)
- IL10 (interleukin 10)
- IL1A (interleukin 1 alpha)
- CPOX (coproporphyrinogen oxidase)
- HRC (histidine rich calcium binding protein)
- IFNA1 (interferon alpha 1)
- TLR4 (toll like receptor 4)
- CD14 (CD14 molecule)
- ADAMTS13 (ADAM metallopeptidase with thrombospondin type 1 motif 13)
- NLRP3 (NLR family pyrin domain containing 3)
- HLA-DQA1 (major histocompatibility complex, class II, DQ alpha 1)
- NLRC4 (NLR family CARD domain containing 4)
- AMBP (alpha-1-microglobulin/bikunin precursor)
- SLC46A1 (solute carrier family 46 member 1)
- TXNRD1 (thioredoxin reductase 1)
- TLR5 (toll like receptor 5)
- RHOF (ras homolog family member F, filopodia associated)
- IL24 (interleukin 24)
- NOD2 (nucleotide binding oligomerization domain containing 2)
- PYCARD (PYD and CARD domain containing)
- PTPN6 (protein tyrosine phosphatase non-receptor type 6)
- KITLG (KIT ligand)
- IFNA13 (interferon alpha 13)
- GSDMD (gasdermin D)
- CASP6 (caspase 6)
- IL6 (interleukin 6)
- SELL (selectin L)
- TLR1 (toll like receptor 1)
- TNF (tumor necrosis factor)
- CSF2 (colony stimulating factor 2)
- CXCL8 (C-X-C motif chemokine ligand 8)
- PDE7A (phosphodiesterase 7A)
- STS (steroid sulfatase)
- IL23A (interleukin 23 subunit alpha)
- DECR1 (2,4-dienoyl-CoA reductase 1)
- SLC11A1 (solute carrier family 11 member 1)
- IFNG (interferon gamma)
- ARG1 (arginase 1)
- HLA-DRB1 (major histocompatibility complex, class II, DR beta 1)
- POMC (proopiomelanocortin)
- HSD17B6 (hydroxysteroid 17-beta dehydrogenase 6)
- CASP1 (caspase 1)
- IL18 (interleukin 18)
- TNFSF4 (TNF superfamily member 4)
- NBEAL1 (neurobeachin like 1)
- IL17A (interleukin 17A)
- HSPD1 (heat shock protein family D (Hsp60) member 1)
- HMGB1 (high mobility group box 1)
- VWF (von Willebrand factor)
- RBM45 (RNA binding motif protein 45)
- ABCG2 (ATP binding cassette subfamily G member 2 (JR blood group))
